HDAC4-AS1
Homo sapiens, Enrichr library lncHUB lncRNA Co-Expression

Set type: genes whose expression correlates most with the named gene across public RNA-seq samples
Resource: https://amp.pharm.mssm.edu/lnchub/

Genes (100):
- CCS (copper chaperone for superoxide dismutase)
- C11orf71 (chromosome 11 open reading frame 71)
- ZMAT5 (zinc finger matrin-type 5)
- CCDC142 (coiled-coil domain containing 142)
- MYL5 (myosin light chain 5)
- MZT2B (mitotic spindle organizing protein 2B)
- INO80B-WBP1 (INO80B-WBP1 readthrough (NMD candidate))
- NUBP2 (NUBP iron-sulfur cluster assembly factor 2, cytosolic)
- STUB1 (STIP1 homology and U-box containing protein 1)
- EDF1 (endothelial differentiation related factor 1)
- NDUFA13 (NADH:ubiquinone oxidoreductase subunit A13)
- NSMCE1 (NSE1 component of SMC5/6 complex)
- NDUFB1 (NADH:ubiquinone oxidoreductase subunit B1)
- SCRN2 (secernin 2)
- BAD (BCL2 associated agonist of cell death)
- NAA38 (N-alpha-acetyltransferase 38, NatC auxiliary subunit)
- DALRD3 (DALR anticodon binding domain containing 3)
- ARL6IP4 (ARF like GTPase 6 interacting protein 4)
- NME3 (NME/NM23 nucleoside diphosphate kinase 3)
- TAF6L (TATA-box binding protein associated factor 6 like)
- MICOS13 (mitochondrial contact site and cristae organizing system subunit 13)
- TEX264 (testis expressed 264, ER-phagy receptor)
- CHCHD5 (coiled-coil-helix-coiled-coil-helix domain containing 5)
- NAA80 (N-alpha-acetyltransferase 80, NatH catalytic subunit)
- ZNHIT2 (zinc finger HIT-type containing 2)
- AURKAIP1 (aurora kinase A interacting protein 1)
- CUTA (cutA divalent cation tolerance homolog)
- RPP25L (ribonuclease P/MRP subunit p25 like)
- MRPL54 (mitochondrial ribosomal protein L54)
- ZNF688 (zinc finger protein 688)
- RPS19BP1 (ribosomal protein S19 binding protein 1)
- GPR137 (G protein-coupled receptor 137)
- DNAJC30 (DnaJ heat shock protein family (Hsp40) member C30)
- COQ4 (coenzyme Q4)
- ABHD1 (abhydrolase domain containing 1)
- TREX1 (three prime repair exonuclease 1)
- ALKBH7 (alkB homolog 7, RNA demethylase)
- DGCR6L (DiGeorge syndrome critical region gene 6 like)
- NDUFB7 (NADH:ubiquinone oxidoreductase subunit B7)
- HINT2 (histidine triad nucleotide binding protein 2)
- ZNF524 (zinc finger protein 524)
- TMEM42 (transmembrane protein 42)
- TSR3 (TSR3 ribosome maturation factor)
- ZNHIT1 (zinc finger HIT-type containing 1)
- PET100 (PET100 cytochrome c oxidase chaperone)
- COPS9 (COP9 signalosome subunit 9)
- B3GAT3 (beta-1,3-glucuronyltransferase 3)
- CDPF1 (cysteine rich DPF motif domain containing 1)
- TRPT1 (tRNA phosphotransferase 1)
- FAM174C (family with sequence similarity 174 member C)
- RFNG (RFNG O-fucosylpeptide 3-beta-N-acetylglucosaminyltransferase)
- UQCC3 (ubiquinol-cytochrome c reductase complex assembly factor 3)
- RNASEH2C (ribonuclease H2 subunit C)
- PEX11G (peroxisomal biogenesis factor 11 gamma)
- HDDC3 (HD domain containing 3)
- ARIH2OS (ARIH2 opposite strand lncRNA)
- SWI5 (SWI5 homologous recombination repair protein)
- MRPL53 (mitochondrial ribosomal protein L53)
- LAMTOR4 (late endosomal/lysosomal adaptor, MAPK and MTOR activator 4)
- NDUFAF3 (NADH:ubiquinone oxidoreductase complex assembly factor 3)
- SCAND1 (SCAN domain containing 1)
- TZMP1 (transition zone microprotein 1)
- ATP5F1D (ATP synthase F1 subunit delta)
- VPS28 (VPS28 subunit of ESCRT-I)
- TMEM256 (transmembrane protein 256)
- MBLAC1 (metallo-beta-lactamase domain containing 1)
- SPSB3 (splA/ryanodine receptor domain and SOCS box containing 3)
- USE1 (unconventional SNARE in the ER 1)
- LRTOMT (leucine rich transmembrane and O-methyltransferase domain containing)
- SMDT1 (single-pass membrane protein with aspartate rich tail 1)
- NDUFB10 (NADH:ubiquinone oxidoreductase subunit B10)
- BOLA1 (bolA family member 1)
- REX1BD (required for excision 1-B domain containing)
- FMC1 (formation of mitochondrial complex V assembly factor 1)
- INO80B (INO80 complex subunit B)
- ECI1 (enoyl-CoA delta isomerase 1)
- MRPL23 (mitochondrial ribosomal protein L23)
- NDUFAF8 (NADH:ubiquinone oxidoreductase complex assembly factor 8)
- MRPL41 (mitochondrial ribosomal protein L41)
- ENDOG (endonuclease G)
- SURF1 (SURF1 cytochrome c oxidase assembly factor)
- SLC33A2 (solute carrier family 33 member 2)
- FBXL15 (F-box and leucine rich repeat protein 15)
- MRPL55 (mitochondrial ribosomal protein L55)
- UFSP1 (UFM1 specific peptidase 1)
- HEXIM2 (HEXIM P-TEFb complex subunit 2)
- NDUFA2 (NADH:ubiquinone oxidoreductase subunit A2)
- UQCC5 (ubiquinol-cytochrome c reductase complex assembly factor 5)
- DNAJC4 (DnaJ heat shock protein family (Hsp40) member C4)
- BLOC1S1 (biogenesis of lysosomal organelles complex 1 subunit 1)
- PEX39 (peroxisomal biogenesis factor 39)
- EIF4EBP3 (eukaryotic translation initiation factor 4E binding protein 3)
- ANTKMT (adenine nucleotide translocase lysine methyltransferase)
- DPM3 (dolichyl-phosphate mannosyltransferase subunit 3, regulatory)
- NDUFA3 (NADH:ubiquinone oxidoreductase subunit A3)
- YBEY (ybeY metalloendoribonuclease)
- TMEM219 (transmembrane protein 219)
- OXLD1 (oxidoreductase like domain containing 1)
- FIS1 (fission, mitochondrial 1)
- CCDC159 (coiled-coil domain containing 159)
